GO term: negative regulation of mitochondrial mRNA catabolic process
Species: Drosophila melanogaster
Database: Gene Ontology annotations
Description: Any process that stops, prevents or reduces the frequency, rate or extent of mitochondrial mRNA catabolic process.
Identifier: GO:1905638
Synonyms: down regulation of mitochondrial mRNA catabolic process; down-regulation of mitochondrial mRNA catabolic process; downregulation of mitochondrial mRNA catabolic process
Parent terms: is a negative regulation of mitochondrial RNA catabolic process; is a negative regulation of mRNA catabolic process; is a regulation of mitochondrial mRNA catabolic process
Regulates: negatively regulates mitochondrial mRNA catabolic process
Aspect: biological process
Evidence codes: IMP mutant phenotype; ISS sequence or structural similarity

Genes annotated directly (2):
- SLIRP1 (SRA stem-loop interacting RNA binding protein 1): involved in, ISS
- bsf (bicoid stability factor): involved in, IMP PMID:31365523; ISS
